Set: PMC4548914-12866 2015 508 MOESM1 ESM.xlsx-GLU Vs LAC LAC up-Gene
Species: Homo sapiens
Database: Enrichr library Rummagene signatures
Study: PMC4548914
Set type: gene sets mined from supplementary tables of open-access papers
Resource: https://rummagene.com/

Labelled up (93):
- ACTA1 (actin alpha 1, skeletal muscle)
- AHRR (aryl hydrocarbon receptor repressor)
- ARTN (artemin)
- B3GALT6 (beta-1,3-galactosyltransferase 6)
- BIRC3 (baculoviral IAP repeat containing 3)
- CA9 (carbonic anhydrase 9)
- CAV1 (caveolin 1)
- CBARP (CACN subunit beta associated regulatory protein)
- CCL20 (C-C motif chemokine ligand 20)
- CD300LF (CD300 molecule like family member f)
- CD83 (CD83 molecule)
- CDH13 (cadherin 13)
- CHAC1 (ChaC glutathione specific gamma-glutamylcyclotransferase 1)
- CHRM4 (cholinergic receptor muscarinic 4)
- CHST7 (carbohydrate sulfotransferase 7)
- CREM (cAMP responsive element modulator)
- CTRB1 (chymotrypsinogen B1)
- CTRB2 (chymotrypsinogen B2)
- CXCL1 (C-X-C motif chemokine ligand 1)
- CXCL2 (C-X-C motif chemokine ligand 2)
- CXCL3 (C-X-C motif chemokine ligand 3)
- CYP1B1 (cytochrome P450 family 1 subfamily B member 1)
- DDX31 (DEAD-box helicase 31)
- DENND2C (DENN domain containing 2C)
- DLX2 (distal-less homeobox 2)
- EGR1 (early growth response 1)
- EGR3 (early growth response 3)
- EIF5 (eukaryotic translation initiation factor 5)
- EIF5A (eukaryotic translation initiation factor 5A)
- EIF5AL1 (eukaryotic translation initiation factor 5A like 1)
- ELOVL4 (ELOVL fatty acid elongase 4)
- EN2 (engrailed homeobox 2)
- ETS1 (ETS proto-oncogene 1, transcription factor)
- EZHIP (EZH inhibitory protein)
- FERMT3 (FERM domain containing kindlin 3)
- FHL3 (four and a half LIM domains 3)
- FJX1 (four-jointed box kinase 1)
- FKBPL (FKBP prolyl isomerase like)
- FOSL1 (FOS like 1, AP-1 transcription factor subunit)
- FOXD4 (forkhead box D4)
- FOXD4L1 (forkhead box D4 like 1)
- FOXD4L3 (forkhead box D4 like 3)
- FOXD4L4 (forkhead box D4 like 4)
- FOXD4L5 (forkhead box D4 like 5)
- FOXD4L6 (forkhead box D4 like 6)
- GCNT3 (glucosaminyl (N-acetyl) transferase 3, mucin type)
- GJC2 (gap junction protein gamma 2)
- HEY2 (hes related family bHLH transcription factor with YRPW motif 2)
- HMGN5 (high mobility group nucleosome binding domain 5)
- HOXC9 (homeobox C9)
- HR (HR lysine demethylase and nuclear receptor corepressor)
- ID3 (inhibitor of DNA binding 3)
- IL6 (interleukin 6)
- ISY1 (ISY1 spliceosome associated protein)
- ISY1-RAB43 (ISY1-RAB43 readthrough)
- ITPRIPL1 (ITPRIP like 1)
- KCNK7 (potassium two pore domain channel subfamily K member 7)
- KRT17 (keratin 17)
- LYPD3 (LY6/PLAUR domain containing 3)
- MAT2A (methionine adenosyltransferase 2A)
- NANOS1 (nanos C2HC-type zinc finger 1)
- NDUFC2 (NADH:ubiquinone oxidoreductase subunit C2)
- NDUFC2-KCTD14 (NDUFC2-KCTD14 readthrough)
- NEUROG3 (neurogenin 3)
- NFKBID (NFKB inhibitor delta)
- NGFR (nerve growth factor receptor)
- NR4A3 (nuclear receptor subfamily 4 group A member 3)
- NTS (neurotensin)
- PADI1 (peptidyl arginine deiminase 1)
- PLAU (plasminogen activator, urokinase)
- PMEPA1 (prostate transmembrane protein, androgen induced 1)
- POP1 (POP1 ribonuclease P/MRP subunit)
- RCAN1 (regulator of calcineurin 1)
- SCNN1B (sodium channel epithelial 1 subunit beta)
- SERPINB8 (serpin family B member 8)
- SERTAD1 (SERTA domain containing 1)
- SFN (stratifin)
- SGMS2 (sphingomyelin synthase 2)
- SLC16A3 (solute carrier family 16 member 3)
- SLFN12 (schlafen family member 12)
- SLFN12L (schlafen family member 12 like)
- SOCS3 (suppressor of cytokine signaling 3)
- SPP1 (secreted phosphoprotein 1)
- TCAP (titin-cap)
- TFPI2 (tissue factor pathway inhibitor 2)
- TP53TG5 (TP53 target 5)
- TTLL11 (tubulin tyrosine ligase like 11)
- UFSP1 (UFM1 specific peptidase 1)
- UGT1A6 (UDP glucuronosyltransferase family 1 member A6)
- UPK3A (uroplakin 3A)
- ZNF418 (zinc finger protein 418)
- ZNF419 (zinc finger protein 419)
- ZNF773 (zinc finger protein 773)
